Relations of Homo sapiens GFOD1 in curated interaction databases, through Pathway Commons

GFOD1 interacts with AFG2B (BioGRID) [PMID 26186194]; AGBL5 (IntAct/BioGRID) [PMID 26186194, 28514442, 33961781]; BCAT1 (IntAct/BioGRID) [PMID 26186194, 28514442, 33961781]; BRIP1 (IntAct/BioGRID) [PMID 26186194, 28514442, 33961781]; CARD10 (IntAct/BioGRID) [PMID 26186194, 28514442, 33961781]; CCT5 (IntAct) [PMID 32814053]; CRYAA (IntAct) [PMID 32814053]; DMWD (IntAct) [PMID 32814053]; DPH1 (BioGRID) [PMID 26186194, 33961781]; DPP4 (BioGRID) [PMID 34709727]; ELAVL1 (BioGRID) [PMID 19322201]; ERC1 (IntAct/BioGRID) [PMID 26186194, 28514442, 33961781]; ESPL1 (IntAct/BioGRID) [PMID 26186194, 28514442, 33961781]; FAM9B (IntAct/BioGRID) [PMID 25416956, 31515488]; FBXO9 (IntAct/BioGRID) [PMID 26186194, 28514442, 33961781]; GFOD2 (IntAct/BioGRID) [PMID 26186194, 28514442, 33961781]; GLMN (BioGRID) [PMID 33961781]; GRN (IntAct) [PMID 32814053]; HSF4 (IntAct/BioGRID) [PMID 32296183]; HSPB1 (IntAct) [PMID 32814053]; HTT (IntAct) [PMID 32814053]; IFI30 (BioGRID) [PMID 26186194, 33961781]; IFITM1 (BioGRID) [PMID 34709727]; IFT122 (BioGRID) [PMID 26186194]; KIF1B (IntAct) [PMID 32814053].
GFOD1 interacts with KLK6 (IntAct) [PMID 32814053]; KRT31 (IntAct/BioGRID) [PMID 25416956]; KRT40 (IntAct/BioGRID) [PMID 25416956]; KRTAP10-3 (BioGRID) [PMID 25416956]; KRTAP10-8 (IntAct/BioGRID) [PMID 25416956]; MAGEA6 (IntAct/BioGRID) [PMID 25416956, 32296183]; MAPT (IntAct) [PMID 35063084]; NEFL (IntAct) [PMID 32814053]; NEURL4 (IntAct) [PMID 29426014]; NKIRAS2 (IntAct/BioGRID) [PMID 26186194, 28514442, 33961781]; NMT2 (BioGRID) [PMID 26186194]; NOTCH2NLA (IntAct/BioGRID) [PMID 25416956]; PER1 (IntAct/BioGRID) [PMID 26186194, 28514442, 33961781]; PI4K2B (IntAct/BioGRID) [PMID 26186194, 28514442, 33961781]; PIP5K1A (IntAct/BioGRID) [PMID 26186194, 28514442, 33961781]; PLEC (IntAct/BioGRID) [PMID 26186194, 28514442, 33961781]; POLD1 (BioGRID) [PMID 26186194]; POLR1A (BioGRID) [PMID 26186194]; POLR1B (BioGRID) [PMID 26186194]; PRIM2 (BioGRID) [PMID 26186194]; PRKN (IntAct) [PMID 32814053]; PRPS1 (IntAct) [PMID 32814053]; PUSL1 (IntAct/BioGRID) [PMID 26186194, 28514442, 33961781]; RALGAPA1 (IntAct/BioGRID) [PMID 26186194, 28514442, 33961781]; RALGAPA2 (IntAct/BioGRID) [PMID 26186194, 28514442, 33961781].
GFOD1 interacts with RALGAPB (IntAct/BioGRID) [PMID 26186194, 28514442, 33961781]; RHOJ (BioGRID) [PMID 31871319]; RHOQ (BioGRID) [PMID 31871319]; RNF11 (IntAct) [PMID 32814053]; SBF1 (IntAct/BioGRID) [PMID 26186194, 28514442, 33961781]; SEC24A (BioGRID) [PMID 26186194]; SLMAP (IntAct/BioGRID) [PMID 24255178]; SPRED1 (IntAct) [PMID 32814053]; TMPRSS11B (BioGRID) [PMID 34709727]; TRIM25 (BioGRID) [PMID 29117863]; TRIM33 (BioGRID) [PMID 31753913]; TSC1 (IntAct) [PMID 32814053]; TSR3 (IntAct/BioGRID) [PMID 26186194, 28514442]; TUBB8 (BioGRID) [PMID 26186194, 33961781]; VIRMA (BioGRID) [PMID 29507755]; WDR76 (BioGRID) [PMID 26186194]; WFS1 (IntAct) [PMID 32814053].